Phenotype: decreased miniature inhibitory postsynaptic current frequency
Species: Mus musculus
Database: Mouse Genome Informatics, Mammalian Phenotype annotations of single-gene genotypes
Description: decrease in the number of occurrences of miniature inhibitory postsynaptic currents per unit time
Identifier: MP:0014383
Synonyms: decreased miniature inhibitory post-synaptic current frequency; decreased sIPSC frequency; decreased spontaneous inhibitory post-synaptic current frequency; reduced mIPSC frequency
Parent terms: is a abnormal miniature inhibitory postsynaptic current frequency

Genes whose perturbation gives this phenotype (21):
- Vps54 (VPS54 GARP complex subunit): Vps54<wr>/Vps54<wr> PMID:20643756
- Zdhhc7 (zinc finger, DHHC domain containing 7): Zdhhc7<tm1.1Wqz>/Zdhhc7<tm1.1Wqz> PMID:31183559
- Nlgn2 (neuroligin 2): Nlgn2<tm1.1Gchn>/Nlgn2<tm1.1Gchn> PMID:29859117
- Slc6a5 (solute carrier family 6 (neurotransmitter transporter, glycine), member 5): Slc6a5<tm1Betz>/Slc6a5<tm1Betz> PMID:14622583
- Fgf7 (fibroblast growth factor 7): Fgf7<tm1Efu>/Fgf7<tm1Efu> PMID:20505669
- Stx1b (syntaxin 1B): Stx1b<tm1Tmis>/Stx1b<tm1Tmis> PMID:24587181
- Bckdk (branched chain ketoacid dehydrogenase kinase): Bckdk<Gt(OST79912)Lex>/Bckdk<Gt(OST79912)Lex> PMID:27912058
- Git1 (GIT ArfGAP 1): Git1<Gt(FHCRC-GT-S10-12C1)Sor>/Git1<Gt(FHCRC-GT-S10-12C1)Sor> PMID:21499268
- Nbea (neurobeachin): Nbea<Gt(RRK418)Byg>/Nbea<Gt(RRK418)Byg> PMID:19723784
- Kctd13 (potassium channel tetramerisation domain containing 13): Kctd13<tm1.1(KOMP)Vlcg>/Kctd13<+> PMID:29088697; Kctd13<tm1.1(KOMP)Vlcg>/Kctd13<tm1.1(KOMP)Vlcg> PMID:29088697
- Slitrk3 (SLIT and NTRK-like family, member 3): Slitrk3<tm1Jaru>/Slitrk3<tm1Jaru> PMID:22286174
- Ptprt (protein tyrosine phosphatase receptor type T): Ptprt<tm1Sata>/Ptprt<tm1Sata> PMID:32938684
- Dlx6os1 (distal-less homeobox 6, opposite strand 1): Dlx6os1<tm1.1Jhdk>/Dlx6os1<tm1.1Jhdk> PMID:19620975
- Glra1 (glycine receptor, alpha 1 subunit): Glra1<m1Cpai>/Glra1<m1Cpai> PMID:28724750
- Clstn3 (calsyntenin 3): Clstn3<tm1.1Amcr>/Clstn3<tm1.1Amcr> PMID:24094106
- Chd8 (chromodomain helicase DNA binding protein 8): Chd8<tm1.1Csbd>/Chd8<+> PMID:30104731
- Igsf21 (immunoglobulin superfamily, member 21): Igsf21<tm2a(EUCOMM)Hmgu>/Igsf21<tm2a(EUCOMM)Hmgu> PMID:28864826
- Gabrb1 (gamma-aminobutyric acid type A receptor subunit beta 1): Gabrb1<m1Qnma>/Gabrb1<+> PMID:24281383
- Lhfpl4 (lipoma HMGIC fusion partner-like protein 4): Lhfpl4<tm1Lex>/Lhfpl4<tm1Lex> PMID:28978485
- Igsf9 (immunoglobulin superfamily, member 9): Igsf9<tm1Kln>/Igsf9<tm1Kln> PMID:24647940
- Pacsin1 (protein kinase C and casein kinase substrate in neurons 1): Pacsin1<tm1.1Bqu>/Pacsin1<tm1.1Bqu> PMID:21926968
